Organism: Homo sapiens
Source: Harmonizome dataset GO Cellular Component Annotations 2025
Set type: cellular component
Association: gene-cellular component associations from curated gene annotations
Measurement: association by literature curation

Genes (7):
- AMBP (alpha-1-microglobulin/bikunin precursor)
- BDH1 (3-hydroxybutyrate dehydrogenase 1)
- COA8 (cytochrome c oxidase assembly factor 8)
- DNAJC19 (DnaJ heat shock protein family (Hsp40) member C19)
- NDUFAF5 (NADH:ubiquinone oxidoreductase complex assembly factor 5)
- NOA1 (nitric oxide associated 1)
- PAM16 (presequence translocase associated motor 16)

Gene list: matrix side of mitochondrial inner membrane
Link: http://amigo.geneontology.org/amigo/term/GO:0099617
